microRNA set: negative regulation of CD4-positive, alpha-beta T cell activation (GO:2000515)
Species: Mus musculus
Database: miEAA, GO Annotations indirect mature

microRNAs (4):
mmu-miR-149-5p, mmu-miR-181a-5p, mmu-miR-30e-5p, mmu-miR-7b-5p
